Organism: Drosophila melanogaster
Source: Alliance of Genome Resources curated wild-type expression

Genes expressed here (3):
- LanB1 (LanB1): (embryonic stage 15, immunohistochemistry) PMID:10705444
- Rfx (Rfx): (embryonic stage 15, immunohistochemistry) PMID:11335126
- ttk (tramtrack): (pupal stage P6, immunohistochemistry) PMID:10629064

Further genes annotated to more specific terms (26):
- atk (artichoke)
- B-H1 (BarH1)
- B-H2 (BarH2)
- bib (big brain)
- Crys (Crystallin)
- Cyp303a1 (Cytochrome P450 303a1)
- Desi (Desiccate)
- Dll (Distal-less)
- H (Hairless)
- Imp (IGF-II mRNA-binding protein)
- lush (lush)
- mir-279 (mir-279 stem loop)
- nompA (no mechanoreceptor potential A)
- nrm (neuromusculin)
- Obp19d (Odorant-binding protein 19d)
- Obp28a (Odorant-binding protein 28a)
- Obp83a (Odorant-binding protein 83a)
- Obp83b (Odorant-binding protein 83b)
- pros (prospero)
- seq (sequoia)
- sn (singed)
- Sox15 (Sox box protein 15)
- ss (spineless)
- Su(H) (Suppressor of Hairless)
- svp (seven up)
- tmod (tropomodulin)

Structure: eo sensory organ accessory cell
Modified epidermal cell that forms part of an eo-type sensillum and differentiates from the same sensory organ precursor cell as the sensory neuron(s) (Campos-Ortega and Hartenstein, 1997; Chai et al., 2019).
Identifier: FBbt:00007254
Synonyms: eo accessory cell; eo support cell; sensillum auxiliary cell
Parent terms: is a sensory organ cell; is a epidermal cell; part of eo-type sensillum
Child terms with annotated genes: trichogen cell (12); tormogen cell (15); thecogen cell (11)
